Gene group: IFT-B complex
Species: Homo sapiens
Database: HGNC gene groups
Description: IFT52 is a key component of the IFT-B complex and ensures the interaction of the two subcomplexes, IFT-B1 and IFT-B2. References: PMID:26912722, PMID:26980730.
Identifier: HGNC group 1979
Parent terms: subgroup of Intraflagellar transport complexes
Child terms with annotated genes: IFT-B1 complex (IFT) (11); IFT-B2 complex (IFT) (6)

IFT-B1 complex (IFT) (11):
IFT22, IFT25, IFT27, IFT46, IFT52, IFT56, IFT70A, IFT70B, IFT74, IFT81, IFT88

IFT-B2 complex (IFT) (6):
IFT80 IFT20 IFT57 IFT54 IFT38 IFT172
